Organism: Homo sapiens
Source: Enrichr library DisGeNET
Set type: genes associated with a disease
Resource: https://www.disgenet.org

Genes (9):
- ZNF185 (zinc finger protein 185 with LIM domain)
- MARCOL (MARCO like)
- ACE (angiotensin I converting enzyme)
- MYH9 (myosin heavy chain 9)
- COL4A2 (collagen type IV alpha 2 chain)
- COL4A4 (collagen type IV alpha 4 chain)
- COL4A5 (collagen type IV alpha 5 chain)
- COL4A3 (collagen type IV alpha 3 chain)
- B3GAT1 (beta-1,3-glucuronyltransferase 1)

Gene list: Hereditary nephritis
